Pediatric Crohn'S Disease
Homo sapiens, Harmonizome dataset DisGeNET Gene-Disease Associations

Link: https://www.disgenet.org/browser/0/1/0/C2931133
Set type: disease
Association: gene-disease associations curated from genetic association studies
Measurement: genetic association by data aggregation from genome-wide association and other genetic association studies

Genes (28):
- ACAD8 (acyl-CoA dehydrogenase family member 8)
- ATG16L1 (autophagy related 16 like 1)
- CDC42 (cell division cycle 42)
- CRP (C-reactive protein)
- CSF2 (colony stimulating factor 2)
- CXCL8 (C-X-C motif chemokine ligand 8)
- CXCL9 (C-X-C motif chemokine ligand 9)
- DLG5 (discs large MAGUK scaffold protein 5)
- FCGR1A (Fc gamma receptor Ia)
- GH1 (growth hormone 1)
- IGF1 (insulin like growth factor 1)
- IL23R (interleukin 23 receptor)
- IL5 (interleukin 5)
- IMPACT (impact RWD domain protein)
- KIR2DS1 (killer cell immunoglobulin like receptor, two Ig domains and short cytoplasmic tail 1)
- KIR3DL2 (killer cell immunoglobulin like receptor, three Ig domains and long cytoplasmic tail 2)
- MMP2 (matrix metallopeptidase 2)
- NOD2 (nucleotide binding oligomerization domain containing 2)
- REG1A (regenerating family member 1 alpha)
- S100A9 (S100 calcium binding protein A9)
- SLC22A4 (solute carrier family 22 member 4)
- STAT3 (signal transducer and activator of transcription 3)
- STAT5B (signal transducer and activator of transcription 5B)
- TGFB2 (transforming growth factor beta 2)
- TNF (tumor necrosis factor)
- TNFRSF11B (TNF receptor superfamily member 11b)
- UBE2Z (ubiquitin conjugating enzyme E2 Z)
- USE1 (unconventional SNARE in the ER 1)
